# ABprppapaa

Organism: Caenorhabditis elegans
Source: Alliance of Genome Resources curated wild-type expression

embryonic cell

Genes expressed here (3):
- ten-1 (EGF-like domain-containing protein;Teneurin-1;Tox-GHH domain-containing protein): (Nematoda Life Stage, in situ reporter) PMID:15936327
- elt-6 (Transcription factor elt-6): (Nematoda Life Stage, in situ reporter) PMID:11532911
- egl-18 (Putative transcription factor egl-18): (Nematoda Life Stage, in situ reporter) PMID:11532911

Identifier: WBbt:0005876
Parent terms: is a embryonic cell
